putrescine catabolic process
Bos taurus, Gene Ontology annotations

The chemical reactions and pathways resulting in the breakdown of putrescine, 1,4-diaminobutane; putrescine is the metabolic precursor of spermidine and spermine.

Identifier: GO:0009447
Synonyms: putrescine breakdown; putrescine catabolism; putrescine degradation
Parent terms: is a polyamine catabolic process; is a putrescine metabolic process
Aspect: biological process
Evidence codes: IEA electronic annotation

Genes annotated directly (2):
- PAOX (polyamine oxidase): involved in, IEA
- SAT1 (spermidine/spermine N1-acetyltransferase 1): involved in, IEA
